Gene list: frontal cortex
Species: Mus musculus
Database: Enrichr library Allen Brain Atlas
Set type: genes expressed above or below the brain average in a brain structure
Resource: http://www.brain-map.org/

Up-regulated or higher (301):
Abcb6, Abcd2, Abhd14a, Acap3, Aco1, Actr8, Acvr1b, Adam10, Adgrf1, Adgrl1, Adnp, Adrb1, Afap1l1, Alas2, Amdhd1, Antxrl, Ap1ar, Apbb3, Arhgap25, Arl16, Arpp19, Asb7, Atg9a, Atoh8, Atrx,
Atxn7l3b, Baz2a, Bmp1, C15ORF40, C16ORF91, C17ORF59, C17ORF96, C19ORF57, C9ORF41, Cacnb4, Cacng3, Cadm2, Capn5, Casc3, Cask, Ccin, Cdc26, Cdh10, Cdh12, Cdk1, Cdyl2, Cebpe, Cetn1, Cggbp1, Chmp7,
Chrm3, Chst7, CLEC18B, Clec7a, Cnga1, Cpne8, Csmd1, Ctdp1, Ctnna2, Ctnnd2, Ctu1, Cyrib, D130043K22Rik, Dact2, Dkkl1, Dlgap1, Dnase1l2, Doc2a, Dolpp1, Dpp3, Dpp4, Dpy19l1, Dr1, Dtwd1, Dusp3,
Dyrk2, E2f8, Egfl7, Egln1, Egr4, Entpd1, Ephb6, Esco1, Evi5, Exoc8, Extl1, Fam131b, Fat3, Fbxl2, Fgfr1op2, Fhod3, FLJ22184, Flrt1, Fubp3, Gadl1, Gatad2b, Gbp5, Gfra2, Gins1, Gins2,
Gipc1, Gk5, Gnl1, Gnl2, Golga2, Gramd4, Grk6, Grm3, H1f3, Hace1, Hcfc2, Hecw2, Hes1, Hes5, Hgs, Hkdc1, Hoxc12, Hpgds, Hs3st2, Hspbp1, Htr2a, Ier5, Igsf9b, Il17ra, Il1rapl2,
Il1rn, Itgav, Itpa, Katnal1, Kbtbd12, Kcna6, Kcnb1, Kcnb2, Kcnh7, Kcnq5, Kcnv1, KIAA1549L, KIAA1715, Klf10, Klk5, Klk9, Krt77, Ltk, Man1c1, Mbip, Med11, Melk, Hgf, Mllt3, Mras,
Mrpl38, Mrpl48, Msl3, Myl4, Myo18a, Myo9a, Nanos1, Ncapg2, Ncbp2, Ncf2, Ndst1, Nectin3, Nlgn1, Nlk, Nol4, Nphp1, Nt5c, Nubp1, Ociad2, Oip5, Opcml, Or56a3, OR7A17, Oxsm, Pak5,
Pcdha6, Pclo, Pef1, Pir, Pak1, Pld4, Plpp7, Pmpca, Pnlip, Poldip2, Ppid, Ppm1k, Prdm1, Prex1, Prickle1, Prkcb, Prss27, Psmb10, Psmc3, Psmg3, Ptgs1, Pusl1, Qtman, Rab11fip2, Rab33a,
Rab39b, Ranbp3, Rapgef1, Raph1, Rasal2, Rb1, Rbbp9, Rbm18, Rexo1, Rgs20, Rnf114, Rnf146, Sag, Rnf8, Rock1, Rpap3, Rpl7l1, Rps6ka3, Rragd, Satb2, Scube1, Sec11a, Sec24c, Sel1l, Sel1l3,
Sele, Sgsm3, Sh3bgrl3, Sidt1, Slc10a2, Slc30a10, Slc50a1, Slc5a8, Slc60a1, Slc9a9, Slfn5, Slpi, Smtnl1, Smyd3, Smyd5, Snw1, Snx13, Speg, Spry2, Srpk2, Srpx, St6gal2, Stap1, Stard8, Susd5,
Sytl2, Tada3, Tbc1d30, Tbrg1, Tecpr2, Tex28, Tjp1, Tmed9, Tmeff1, Tmem121, Tmem14a, Tmem151a, Tmem196, Tmem215, Tmem42, Tmem45a, Tmem63c, Tnfrsf11a, Tnfrsf8, Tnnc1, Trak2, Trpv2, Ttc13, Ttc7, Ttll11,
Tubgcp6, Tyrobp, Ube2d1, Ube2e1, Ube2e2, Ubtd2, Ulk3, Usp12, Usp34, Utp25, Uxs1, Vapa, Vipr1, Vps8, Wdr48, Wnt10a, Wwc1, Xpnpep1, Zbtb45, Zdhhc8, Zfp143, Zfp260, Zfp771, ZNF43, ZNF471,
Zscan12

Down-regulated or lower (300):
A2m, Abat, ACSM2A, Adamts2, Adipor2, Ak8, Aldh1l1, Aldoc, Alkbh3, Amigo2, Ampd2, Ampd3, Amy2b, Ankrd24, Anln, Anxa2, Apeh, Aqp4, Arhgef40, Arrdc3, Asgr1, Aspa, Aspn, Astl, Atf3,
Atp11a, Atp13a4, Atp1a2, Atp5pf, Baiap3, Bcan, Bcs1l, Blmh, Btd, Btg1, C14ORF37, C1ql2, C6ORF141, Ca2, Ca9, Cabp7, Cachd1, Calb2, Capza1, Carhsp1, Cav1, Ccdc137, Cd63, Cd81, Cdkn2d,
Cds2, Cep120, Cep70, Cgnl1, Chst2, Ciao1, Clcn5, Cldn11, Clic6, Clptm1l, Cmtm5, Col11a1, Col5a2, Col9a1, Coq7, Cp, Cpt1a, Csrp1, Cstb, Ctps1, Cxcl10, Cyp26b1, Daam2, Dbi, Dcn,
Dctd, Ddx39a, Dennd1b, Dennd5a, Dlk1, Dpysl3, Dpysl5, Dscam, Dsg3, Ece2, Ecel1, Efemp2, Emg1, Eml6, Endod1, Entpd6, Entrep1, Eps8l1, Esyt1, Etfa, Ets1, F3, Fads1, Fbln1, Fgfr1,
Fgfr2, Fnta, Frmd4b, Fstl1, Fzd8, G3bp1, Gabrq, Galnt1, Galr1, Gatm, Get1, Gfap, Gfra1, Gja1, Gjb6, Gjc3, Gkap1, Glo1, Glra2, Gltp, Glul, Gpc3, Gphn, Gpr101, Gpr137,
Gpx3, Grb10, Ngb, Hand1, Ppox, Hcrtr1, Hepacam, Higd1a, Hmgcs2, Hopx, Hspb8, Htr2c, Idh2, Igf2, Igsf10, Impg1, Inpp4b, Irag1, Isoc1, Itgb1bp1, Itih3, Kcnj13, Kcnj16, Kctd9, Kif5b,
Krt25, Lamb2, Lat, Ldlr, Lgals8, LGALS9B, Lhx5, Lmbr1l, Lmo1, Lmo2, Lmx1b, Lrig1, Ltbp3, Maged2, Mageh1, Magel2, Map2k6, Gckr, Mgp, Mid1, Mki67, Mobp, Mog, Mag, Mtrr,
Mylk, Myo1c, Ndrg1, Ndufaf1, Necab2, Nek5, Nfyc, Nol7, Nr1h3, Nr2e3, Nr4a2, Nrsn2, Nts, Nutf2, Oaz2, Olfml1, Oprm1, Optn, Orc3, Os9, Osbpl9, Otp, Pacs2, Pdgfrb, Peg10,
Phgdh, Pigp, Pipox, Pla2g7, Plcd1, Plekhg3, Plekhh1, Plp1, Pnck, Pnpo, Pofut2, Pou2af1, Mbp, Prrx2, Ptgds, Ptpn18, Pmp22, Qdpr, Qki, Rab3il1, Rbpms2, Rcan3, Rcl1, Rec8, Ret,
Rfk, Rftn1, Rhog, Rps24, Rsu1, Rxrb, S100a16, Scg2, Selenop, Sema3b, Sema4g, Sema6a, Sema6d, SERPINB1, Serping1, Sft2d2, Slc17a6, Slc18a1, Slc18a2, Slc29a1, Slc2a5, Slc36a4, Slc38a1, Slc38a4, Slc4a2,
Slc4a4, Slc5a3, Slc6a11, Slc6a3, Slc6a9, Slc8a3, Slc9a7, Sms, Snx22, Sox10, Sparc, Srsf11, St8sia4, Stk32a, Stmn4, Tacr3, Taf13, Tanc1, Tbc1d4, Tbkbp1, Tbrg4, Tfpi, Tm2d3, Tmem106c, Tmem176a,
Tmem63a, Tmprss11d, Tppp3, Trabd, Trpm3, Tshz2, Tspan2, Tspan33, Ttc39a, Ttyh2, Tulp4, Vat1l, Vav1, Vim, Vpreb3, Vwa1, Wscd1, Zbtb20, Zcchc12, Zdhhc20, Zfhx3, Zfp263, Zfp423, Zfp521, Znhit6
